Organism: Homo sapiens
Source: ChIP-Atlas target genes
Method: ChIP-seq peaks within 1 kb of the transcription start site, averaged over public experiments; at most 1,000 genes are listed

Genes ranked by mean peak score (1000):
MTRNR2L2, DEPP1, ING3, SYPL1, SAMD8, MTRNR2L8, STK17A, PRR13, SEPTIN9, CHD1, NRL, DCAF11, JMJD1C, ASF1B, H4C15, H4C14, SPATC1L, RBPJ, H4C3, EXT1, PPIP5K2, GIN1, KLHL20, TCERG1, PRKAG2,
PIH1D1, WDR74, SH3TC2, COX16, CFAP410, TBC1D10B, MYL11, PHF14, SH2D3C, WDR89, H4C8, MPP4, H4C5, SP2, SLC12A7, KCNMA1, MTF2, H4C11, MNAT1, IGSF8, UTP3, OTX1, TRIQK, RBBP5, H2BC4,
CCDC86, SMG8, CUL2, SERP1, EIF2A, PPP3CB, LY6K, ZMIZ1, SNAP47, JMJD4, TM4SF4, PSMB4, HSPA6, EIF3F, ASAP1, GMDS, CCNG1, NUF2, EXD2, COMMD2, ANKRD40, MYPN, KNL1, KLRC2, SPRED2,
ANKHD1-EIF4EBP3, ANKHD1, NPAS4, YBEY, TACO1, MCM3AP, GABPA, ATP5PF, PIM1, RPL38, VPS28, LRRTM3, ILF2, NDUFS8, NME1-NME2, NME1, FAAP20, INTS5, ALG10B, GBA1, PRRG2, NOSIP, SLC33A1, H4C2, HOXA1,
ZNF846, EIF2D, RBM25, SF3A3, ZBTB45, MORC3, YOD1, PFKFB2, MDM4, VAMP4, DPY19L4, ZFHX4, RPL37, PPP6R1, AP3M2, AURKAIP1, TK1, PCBP3, PPP3CA, METTL13, VEPH1, RFT1, PAFAH1B2, ALG10, CALM1,
WDR36, DPP9, GHR, CFAP418, LSG1, ARID5B, ATAD3B, FAM111B, TRIB1, SMARCD2, SIRT4, S100A2, EHD4, LENG9, EMC4, TUT1, LRRC37A3, TRIP4, NDUFC2-KCTD14, NDUFC2, SHF, TSHZ1, H2AC6, ZC3HC1, VIRMA,
RAB11B, SCGB1D2, SARS2, NWD1, NDUFS3, MRPS12, KBTBD4, DNAJC24, DCDC1, SYTL2, SDSL, RPL22, CXCL8, POLR2J3, LYNX1-SLURP2, LYNX1, RBL2, C1orf226, G6PC3, DUSP12, CDK5RAP1, USP30, ANKRD1, SMG5, MRPS16,
MAP3K9, GMFB, YIPF2, TIMM29, RRP15, MBTPS2, CCNL1, NEMP1, USP54, RAI14, MCTS1, XKR9, LACTB2, PPIL1, FAM149B1, ECD, PTX3, MLLT1, PAM, PAFAH2, ANKRD17, FANCM, FAM161A, CAPS2, AAR2,
PEX3, ADAT2, CCDC59, UBR5, FBXO34, CHCHD3, ZBTB20, SLX9, ATF6, IPO4, SSBP1, PIGC, IGFN1, MANSC4, KLHL42, KDSR, DCP1A, TOM1, ATF3, FRA10AC1, NCOA7, IFT56, TMEM184A, PAPLN, UBALD2,
RPL35A, NFKBIA, DRC9, DRG2, CHCHD2, RTTN, EXOC5, AP5M1, SSBP2, PAXBP1, KANSL3, GRPEL2, FBXW7, HEXIM2, SELENOH, SCRIB, ZBTB40, DNPEP, MITD1, FGF1, TIMM9, SLC25A21, KIAA0586, SPINK13, RCAN1,
NFYC, VPS29, SCNM1, RAD9B, PCYOX1L, LYSMD1, CEP120, ZNF669, LSM5, CREG2, STX16, PEF1, CCDC102B, AQR, TFPT, SNRPB, RBM28, PRPF31, ASCL5, SLC39A13, NREP, DGAT1, ZC3H6, PCNX4, COX7C,
DSTYK, CREM, ZNF658, TATDN3, NSL1, ZNF749, USP19, TMEM101, SPOP, RPF1, RNF4, RPS7, MROH2B, VCL, B4GALT4, UTP11, SEC13, RAB5B, PRNP, TSLIG3B, CPSF1, RIC8B, MKRN2, CSRNP3, ADK,
PPP5C, MED23, EXPH5, PMVK, EPRS1, BAZ1A, NCOA2, WASHC2A, STUM, INSIG2, TRIP11, PARG, PIGL, NSA2, KRR1, GFM2, SEC14L1, RTN4, SNRPB2, GNAL, WDR11, SRPK2, POGLUT3, HSP90B1, ERGIC2,
TIA1, MIA3, TJAP1, MRPS23, HDAC9, METTL3, INTS4, POLD3, FNTB, CPA4, SEL1L, RCOR3, P4HA1, LUC7L2, FMC1-LUC7L2, FMC1, INHBA, ZFX, TLN2, CENPA, ACBD4, ZNF251, MRPL3, UQCC1, PSMF1,
EIF3G, ZBED2, TTI2, TMEM138, TBL1X, CYB561A3, ATP5MJ, RBP5, CLSTN3, ZNF791, ZNF490, SRSF1, H4C12, NUTM2E, MAF1, H2BC18, CSTF2T, SEC22B, RPTOR, MAPK1IP1L, FMO4, CGRRF1, POLDIP3, IQCF1, ADGRF4,
TM4SF1, RTRAF, NR1H2, DHX16, TBX3, JRK, MRPL24, SLC25A32, DCAF13, ATP6AP2, RPL29, ARMC1, DUSP6, ALKBH3, RAPGEF5, NOP16, HIGD2A, CFAP70, TOP3B, SLC25A23, L3HYPDH, CASZ1, GSTA4, B4GALT7, NBN,
CFAP69, ZNF384, DARS2, CENPL, C8orf33, SLC25A44, MTERF1, ZNF808, TMEM205, TCP1, SNRPE, SHLD1, PLGRKT, PHLDB2, OR2L13, MRPL18, DROSHA, CCDC159, C5orf22, BTG1, ADPRS, PRRC2C, GALK2, COPS2, ZDHHC5,
SAR1B, DZIP3, CIP2A, ZMPSTE24, TTLL6, PRPF8, ADPRHL1, ZNF76, RPA3, B4GAT1, TMEM41A, SYBU, PRMT2, MRPS31, LAS1L, ITGB1BP1, HUS1, CPSF3, SLC39A9, PARP2, ERH, LSMEM1, CSF2, RNF43, ITGA3,
GARS1, CREB5, SF3B6, KIF14, FAM228B, OGT, ULBP3, PSMA1, METTL17, MAPK14, RIGI, PCF11, COPS4, CFAP36, TM9SF4, RPL27, PCDH15, HAS2, USE1, TRMT1, SIRT1, NDUFB7, LTA4H, ZNF25, THEM4,
PTPRM, MLEC, GPR87, C17orf75, ZNF623, SUGCT, RDH11, MTOR, MPLKIP, KHSRP, ARNT, OARD1, NFYA, MEF2C, RRS1, RNF207, GORAB, PI3, YJU2B, TYW2, TNPO1, PRMT5, NSUN4, CNIH1, BBS1,
ZNF329, BRAP, AGK, ACAD10, ZFP36L1, VPS25, LRP12, CLDN14, TSFM, SRFBP1, HIBADH, GOLPH3L, CCAR2, VIPAS39, SESN2, PXN, ATP5IF1, AHSA1, TRPC4AP, TATDN1, NUTM1, NOP10, NDUFB9, IFIT3, POLR3B,
CDK1, CBFA2T2, ZNF264, VPS52, RPS18, PPIL3, POLQ, NIF3L1, INO80B, DENR, SNAPC1, PRIM2, MRPS18C, HELQ, SZRD1, SLC35B1, KDM3A, KAT6B, PCNP, UQCC6, POLR3A, GEMIN2, ELOC, EIF1AD, BANF1,
SRP9, RIN2, RAB30, DMAP1, CDK12, ANKRD46, RPS29, AARS2, RBIS, LIMA1, CCDC88A, SLITRK6, MRPL58, C20orf141, ZNF8, NDUFA12, CTHRC1, BFSP1, ZSWIM8, MRPL21, MED7, LNPEP, IGHMBP2, DNAJC11, PWWP2A,
PSMC2, H2BC8, H2AC8, COIL, ANAPC15, ZNF3, MBD2, YAP1, WDHD1, SRSF2, SOCS4, SCAND1, PGBD4, MFSD11, KLK10, ETS1, EMC7, VTA1, SNAPC5, RPL6, PPEF1, NMBR, MMP13, DLGAP5, CUEDC1,
CCT8, BBX, TAF1A, SLX4IP, KMO, KHDC4, FRYL, TARS1, SPATA17, RRM1, GPATCH2, C12orf43, AP3S2, IFTAP, SPRED1, MRPL48, CPLX2, TXNRD1, OTUD7B, NKAP, NDST2, ING1, ZNF165, TOMM40L, SMN2,
SMN1, SLCO1B3, PNP, IL4I1, HEPHL1, EIF4E, ABCB8, TMCO6, SLC35F2, SLC35E2A, PTPRH, PSMC1, NAA50, ATP6V1A, ALG14, PPIF, POFUT1, PLAGL2, DCAF10, TMEM259, POLG, KDM1A, BNIP1, PPM1A, KMT5C,
RTEL1, OPA1, NUDCD1, NDUFS2, CSTPP1, PTBP1, PDCD6, IFT46, TBC1D19, RMDN1, PCYT1A, FAM133B, DR1, DKK1, BET1, ARL14EP, SNRPC, RPN2, MRPL16, MROH8, GTF3C3, ELK1, ZER1, ST3GAL5, PKP1,
PKIB, MGAT5B, CTNNB1, CNOT3, ATP6V0D2, TRMT5, SLC38A6, INTS12, GSTCD, BMERB1, ZCCHC8, TSSC4, RPL26L1, LPXN, DNAJC2, VCP, SUPV3L1, LTN1, LARS1, IGSF10, FCF1, DNAL4, AREL1, WWP1, TYW3,
THOC3, TDP2, PPIP5K1, PFDN4, EIF2B3, CRYZ, CGGBP1, C3orf38, AP3B1, ACOT13, THEM6, SEC24C, MIS18A, LAMA3, HMGN4, ZNF770, TOR1AIP1, RALGAPB, NGDN, MRPL28, MAPRE2, ITGB3BP, EFCAB7, CHCHD5, TFPI2,
SYF2, SIX2, DIPK1A, CSTF1, AURKA, ZNHIT3, STOML2, FANCD2, SLC37A4, RIOX1, RABGGTA, POLR1H, NVL, SLC45A4, PXMP2, PSMD9, POLE, HPD, H2AC19, H2AC18, ANXA7, ZNF286A, TYK2, GTF2H2C_2, GTF2H2C,
EPHB3, ELL, ZNF343, WASHC3, NOTCH2NLC, HEXIM1, ZRSR2, SMARCC2, SLC44A1, RPS26, NT5DC3, NDUFAF6, DDX46, CLTC, BMS1, ZNF394, VPS45, USP32, RGMB, PSMD2, POLG2, OSBP, NR1H3, IL17C, ACP2,
EIF3E, DNAJC9, TCEAL4, NDUFAF1, GNG2, POFUT4, EPS15, CHMP1B, APP, ACTR6, THAP10, RFX7, POLR3G, NOC4L, MBLAC2, LRRC49, EPC1, EIF3D, DDX51, MRPL34, HNRNPL, HBS1L, VIM, THBS4, PIH1D2,
NR3C2, NKAPD1, MTX3, CDK5RAP2, ABT1, WASL, SNX12, RIF1, NOL11, TASOR, PSMC6, GTF2H4, FRMD6, CRBN, ALOXE3, CCDC80, SYS1, SRGAP1, ROCK2, PLEKHG5, NUP42, MTMR4, COX20, ZRANB2, ZFYVE1,
SNX17, EIF2S1, EIF2B4, CTNND1, ATP6V1D, SH2D1B, SCP2, PRKAB2, EIF2AK2, DCLK1, CHD1L, ATP5MC1, XXYLT1, UBR2, TMEM69, SYT16, RAD54L2, PPP1R11, PCID2, PABPC1, NUP107, MTIF2, FHL1, CUL4A, COX7B,
CCDC174, TMCC1, MRPL55, KPNA4, VCPKMT, DEF6, TM4SF19, SSC5D, SPTLC3, MRPL44, GABARAPL2, TOM1L2, POLR2K, PLEKHM3, PLEKHG4, MDM2, DRC3, CS, ZNF696, YTHDC1, TRIM46, SENP7, RAB11A, OTUD6B, KRTCAP2,
GNPNAT1, GLI2, CST9, CCDC12, CASP4, ZNF799, SAR1A, NFKBIZ, MRPS15, KLHDC10, INTS1, HOXA9, FZD1, RNF19A, RGS4, NEK7, MRPL1, MCC, DST, TRAPPC12, MTHFD2L, MRPL39, KDM5C, BTRC, WDR53,
SLC16A14, PCNX3, MAP3K11, KPNA6, FZD2, FBXO45, SEH1L, PHB1, CWF19L2, CSTF3, CLCF1, ALKBH2, SEMA3C, PHLDA1, MMP1, C19orf53, ARHGEF6, ZNF248, ZFYVE26, UBOX5, TTC21B, PKD1L2, MBL2, LSM11, IRF9,
FASTKD5, CPPED1, CCNH, BCL2L13, VPS50, STAT6, SLC39A3, POLR2C, IPPK, HNRNPD, HEPACAM2, H3C6, GSE1, CNEP1R1, APH1A, ABLIM3, ZNF317, TSPAN10, SPAG9, SMIM12, SACM1L, RMND1, RINT1, PIK3CA, NPLOC4,
HDX, GPR137, CEP135, DCPH1, ZNF26, ZBTB4, TEX14, STT3A, RPS24, RPL24, RAD51C, POR, POLR3E, POLR2A, MAP3K7CL, FH, FERMT2, CHI3L2, ANXA2R, ZNF350, ZNF331, SUPT7L, SLF1, SLC4A1AP, ROPN1L,
NUDT8, MED18, MAML2, LEMD3, KIAA0825, ARL8B, UTP23, UBB, TMEM254, TFF1, TCEANC, SYTL1, SYT7, SMDT1, HEATR5A, GFM1, FEM1C, COPS7B, ACVR2A, ZFP62, WASHC5, TIGD1, TCAF2, SDHC, RPL36

Factor: HOXC5 (homeobox C5)
